Organism: Homo sapiens
Source: Enrichr library GeDiPNet 2023
Set type: genes associated with a disease
Resource: http://gedipnet.bicnirrh.res.in/

Genes (14):
KRAS, NRAS, PTEN, TSC1, RHEB, TSC2, AKT3, HRAS, PIK3CA, IFNG, SCN1A, SCN1A-AS1, DEPDC5, MTOR

Gene list: Hemimegalencephaly
